Organism: Homo sapiens
Source: DisGeNET, curated associations
Class: Disease or Syndrome

Associated genes (8):
- ARX (aristaless related homeobox): score 0.70; CLINGEN, CTD, ORPHANET; 9 papers
- GNAO1 (G protein subunit alpha o1): score 0.43; CLINGEN; 13 papers
- SCN1A (sodium voltage-gated channel alpha subunit 1): score 0.42; CLINGEN; 2 papers
- HCN1 (hyperpolarization activated cyclic nucleotide gated potassium channel 1): score 0.32; CTD; 1 papers
- CAMK2G (calcium/calmodulin dependent protein kinase II gamma): score 0.30; GENOMICS_ENGLAND; 1 papers
- DNM1 (dynamin 1): score 0.30; CLINGEN; 10 papers
- PIGQ (phosphatidylinositol glycan anchor biosynthesis class Q): score 0.30; GENOMICS_ENGLAND; 1 papers
- SIK1 (salt inducible kinase 1): score 0.30; CLINGEN; 2 papers

Disease: X-linked infantile spasms
UMLS: C4552072
